Organism: Homo sapiens
Source: GeneSigDB
Tissue: Ovarian
Study organism: Human
Platform: Custom cDNA Array
Source paper: PMID 14556934, Table11

Genes (15):
DEFA6, TNFRSF1B, PTPN3, DOK1, TLR1, TNFRSF11B, IL22, CCR9, IL11, CMKLR1, FGF16, GAB1, CMKLR2, NPY, CR1

Signature: Ovarian_Gallo03_32genes
Table 1. The alteration of gene expression by IdB 1016 treatment
